Transcription factor: MAFB (MAF bZIP transcription factor B)
Species: Homo sapiens
Database: ChEA3 tissue library, osteoblast
Content: genes co-expressed with the factor in samples of this tissue

Co-expressed genes (300):
RGS17, CEBPA, SOX5, PTGFR, KDR, AKR1C3, RP11-356C4.6, METTL21C, CHI3L1, PTPRD, CCNJP2, RP11-136F16.2, AGTR1, SLC44A1, FMO2, FZD1, BRINP1, CSRNP3, RP11-100G15.12, NRP2, NKAPD1, RP1-145M24.1, GSR, AKR1C1, ANGPT1,
TBC1D16, MCTP2, URB1, DUSP10, MAP2K6, RNF144A, CHRDL2, SLC1A3, EEF2, GLRX3P2, ZNRF3, RP11-332O19.2, MMP13, RP11-74D7.1, TAF4B, CTD-2262B20.1, CCDC170, PREX1, UBC, EVI2B, GCLC, RP11-119H12.1, PCBP3, EIF5, NBPF25P,
ROR2, GPR88, MTSS1, TNPO1, AKR1C2, RBBP5, AC011406.2, KLHL8, PCDHGC4, KRT18P37, TNFRSF1B, DCAF12L2, SCARA5, KLHL21, CMTM8, LRATD1, TPST1, SLC43A1, CADM3, AC079807.3, ANGPTL7, TIMM10B, MID1IP1, RFTN2, ENOX1,
SLC2A3P2, GALNTL5, INSYN2A, RP3-461F17.1, VSNL1, SAYSD1, RPL7L1P12, TSHR, CCDC192, RP11-139K1.2, USP3, RP11-475C16.1, TSC22D1, AC006335.2, RP11-529I21.2, EXTL2P1, RP11-430A19.2, ALDH1A2, ACKR1, FOXO1, CCL13, CYP4F27P, C19orf67, TMEM196, RP11-535I24.2,
FADS1, KAT14, CIDEC, INSIG1, EFNB1, NCBP2L, AC226119.4, SSTR5, HSPBAP1, SMO, TSHZ2, RXFP2, FMO1, ZZZ3, SERPINF1, MTND5P32, RP3-435K13.1, RP11-557J10.3, AFF2, CSNK1G2P1, OR7E87P, PARD3, RP11-102M11.1, OR10AB1P, TMEM33,
KRT223P, RARRES2P2, REPS2, RAB5CP1, DDIT4, STEAP4, IL6ST, SF3A3P1, PHC2, HBP1, RPL31P58, SLPI, IMPA2, RIOX1, ABCA6, MORF4L1P5, CACNA1G, SNX18P27, MYCBP2, BFAR, AC009313.2, PNRC1, WARS2, NDUFAF4P4, CBR4,
PTX3, KRT18P57, CTXN3, ACSL1, AC004980.7, RPL21P133, SOCS3, STXBP5, NEBL, MME, APOC4-APOC2, RP11-177B4.1, LMO3, CDC14A, GABPB1, OR1F12P, TESK2, CH507-9B2.1, MAPK14, RP11-331F4.4, PDGFD, CDC40, PDGFRL, EVI2A, RAB27B,
ZCCHC7, EEF2K, GSTO3P, RP11-18B3.2, IRF2, SHMT2, AC009014.3, NXPE2P1, CADPS2, RP11-810P12.1, GEM, C2orf42, RP11-18M17.1, RP11-1H15.1, PHKG1, NDUFB4P1, RP11-432B6.1, NUTM2B, ADRA2A, LRRTM3, STK17B, CPM, FHIP1A, AKAP13, CCDC68,
OR5P4P, RBM46, CDKN1C, SLC39A14, DSC3, ZFAT, RP11-648L3.1, HOXA13, RP11-566F5.1, RP11-705C15.2, EIF1AD, OFD1P2Y, RPL7P53, RERG, GLTPD2, WIPI1, NHEJ1, MTRR, HAND2, TIMP4, SLC16A12, SLCO4C1, STK32C, RP11-349G13.2, HNRNPA3P12,
H1-6, BCL2L11, BNC2, ANKRD28, WDR25, GPM6B, GDI2, KCNE3, KCNK1, IL7, AMBRA1, RP11-368J22.2, PC, PRAC1, MRPS21P3, TENT5B, KIAA0513, ICOSLG, TOX4P1, SMG1P4, FAM53B, RP11-1415C14.4, AMFR, ZNF402P, TGS1,
LRRC37A15P, ZNF214, SWT1, RP5-916O11.3, PHLDA1, RP11-231N9.1, BCL11B, CTD-2583A14.10, EIF4B, MMP7, ARHGEF3, DSEL, MTRNR2L12, TRDC, AP000925.2, DDX18P5, NUDT4, ATP4B, VN1R5, KLF3P1, RMC1, PPP1R1C, RESF1, RP11-225N10.3, IL1R2,
ZNF813, MTRNR2L1, ABTB3, SMOX, RBM15B, SCUBE2, RNF148, RPL3P6, B3GALNT1P1, PHF3, KEAP1, RPS23P2, MTRNR2L8, KLHL15, SNX9, SRPX2, OMG, FNIP1, RP11-153M7.1, GPC6, TBC1D14, NEFL, AC016831.5, AK4P6, OR4P1P
